Organism: Danio rerio
Source: Alliance of Genome Resources disease annotations
Evidence codes: IEA electronic annotation

Associated genes (1):
- crppa (CDP-L-ribitol pyrophosphorylase A): implicated via orthology, IEA based on CRPPA (Hsa), Crppa (Mmu)

Disease: autosomal recessive limb-girdle muscular dystrophy type 2U
An autosomal recessive limb-girdle muscular dystrophy that has material basis in homozygous mutation in the ISPD gene on chromosome 7p21.
Identifier: DOID:0110295
Synonyms: autosomal recessive limb-girdle muscular dystrophy due to ISPD deficiency; LGMD2U; MDDGC7; muscular dystrophy-dystroglycanopathy (limb-girdle) type C7; muscular dystrophy-dystroglycanopathy (limb-girdle), type C, 7; muscular dystrophy limb-girdle type 2U
Parent terms: is a autosomal recessive limb-girdle muscular dystrophy
